Disease: congenital muscular dystrophy due to integrin alpha-7 deficiency
Species: Rattus norvegicus
Database: Alliance of Genome Resources disease annotations
Description: A congenital muscular dystrophy characterized by autosomal recessive inheritance that has material basis in compound heterozygous mutation in the ITGA7 gene on chromosome 12q13.
Identifier: DOID:0110639
Synonyms: congenital muscular dystrophy due to ITGA7 deficiency; congenital muscular dystrophy, ITGA7-related; congenital muscular dystrophy with integrin alpha-7 deficiency; congenital muscular dystrophy with ITGA7 deficiency; congenital myopathy due to Integrin Alpha-7 deficiency
Parent terms: is a congenital muscular dystrophy; is a autosomal recessive disease
Evidence codes: IEA electronic annotation

Associated genes (1):
- Itga7 (integrin subunit alpha 7): implicated via orthology, IEA based on ITGA7 (Hsa), Itga7 (Mmu)
